Transcription factor: HB17 (AT2G01430)
Species: Arabidopsis thaliana
Database: AGRIS AtRegNet

Confirmed direct targets, activated (1):
CESA4
